Organism: Homo sapiens
Source: miEAA, NPInter mature

microRNAs (3):
hsa-miR-486-3p, hsa-miR-27b-3p, hsa-miR-27a-3p

microRNA set: GTF2IRD2B
